# GSK223675

Organism: Homo sapiens
Source: Probes & Drugs

Targets (5):
- ACVR1B (activin A receptor type 1B): inhibitor; biochemical pActivity 7.66
- PRKD1 (protein kinase D1): inhibitor
- PRKD2 (protein kinase D2): inhibitor; biochemical pActivity 6.53
- PRKD3 (protein kinase D3): inhibitor; biochemical pActivity 6.23
- TGFBR1 (transforming growth factor beta receptor 1): inhibitor; biochemical pActivity 7.63; cellular pActivity 7.45
